# CD14+CD16+ monocyte, Blood

Organism: Homo sapiens
Source: CellMarker 2.0
Tissue: Blood
Condition: normal

Marker genes (2):
- CD14 (CD14 molecule): experiment (PMID 19001052)
- FCGR3A (Fc gamma receptor IIIa): reported as CD16; experiment (PMID 19001052)

Cell Ontology: CL:0002397
Papers: Different functions of monocyte subsets in familial hypercholesterolemia: potential function of CD14+ CD16+ monocytes in detoxification of oxidized LDL. FASEB journal : official publication of the Federation of American Societies for Experimental Biology 2008 (PMID 19001052)
